muscle cell fate specification (GO:0042694)
Homo sapiens, miEAA, GO Annotations indirect mature

microRNAs (1):
hsa-miR-99a-5p
